Organism: Homo sapiens
Source: Enrichr library HuBMAP ASCTplusB augmented 2022
Set type: marker genes of a cell type
Resource: https://hubmapconsortium.github.io/ccf-asct-reporter/

Genes (102):
PLEKHD1, HAVCR2, SPIB, ZBP1, VENTX, ITGAL, ANGPT2, CD84, LILRB4, CIITA, ACAP1, CLNK, LILRA6, CABP4, TASL, MPO, ITGAX, SCML4, SLAMF6, CCR6, DIPK2B, KLHL6, GMFG, MS4A7, BIN2,
LAT2, LILRB5, SCARF1, MYO1G, KCNMB1, GPR132, SNX20, CD3G, SIGLEC8, CSF2RA, CFP, MAP4K1, LILRB1, CD37, LY9, NLRC3, IKZF3, MS4A2, CTSW, RASGRP4, ARHGAP30, TOGARAM2, PTPN7, NFAM1, VAV1,
GIMAP1, FGD2, SIGLEC10, FFAR4, CCR4, IL12RB1, LAIR1, LRRC25, IGSF6, CATSPERG, CD6, ZC3H12D, ITK, LAX1, CD180, TAL1, CD209, ARHGAP9, CCL22, MYO1F, CSF3R, PECAM1, HLA-DQA1, IL2RA, PDE1B,
IDO2, CYTH4, NCKAP1L, SHE, TIPE2, GCSAML, SIDT1, CD163, TNFSF14, RCSD1, DPEP2, PIK3CG, IL2RG, SPN, RHEX, ST8SIA4, LILRA2, ARHGAP15, USHBP1, TESPA1, DOCK8, ELMO1, LST1, HLA-DOA, RNF125,
PTPRC, C16orf54

Gene list: neutrophil - Skin
